# regulation of complement-dependent cytotoxicity

Organism: Mus musculus
Source: Gene Ontology annotations
Aspect: biological process
Evidence codes: ISO sequence orthology

Any process that modulates the frequency, rate or extent of complement-dependent cytotoxicity.

Genes annotated directly (4):
- Cd55 (CD55 molecule, decay accelerating factor for complement): acts upstream of or within, ISO PMID:25284781
- Cd59a (CD59a antigen): acts upstream of or within, ISO PMID:25284781
- Cfh (complement component factor h): acts upstream of or within, ISO PMID:25284781
- Cr1l (complement C3b/C4b receptor 1 like): acts upstream of or within, ISO PMID:25284781

Further genes annotated to more specific terms (6):
- Clu (clusterin)
- Il4 (interleukin 4)
- Il13 (interleukin 13)
- Hsp90ab1 (heat shock protein 90 alpha (cytosolic), class B member 1)
- Cd59b (CD59b antigen)
- Cd5l (CD5 antigen-like)

Identifier: GO:1903659
Parent terms: is a regulation of cell killing
Regulates: regulates complement-dependent cytotoxicity
Child terms with annotated genes: negative regulation of complement-dependent cytotoxicity (6); positive regulation of complement-dependent cytotoxicity (1)
